MET Activates PTK2 Signaling R-HSA-8874081
Homo sapiens, Enrichr library Reactome 2022

Set type: genes taking part in a curated pathway
Resource: https://reactome.org/download-data

Genes (17):
- SRC (SRC proto-oncogene, non-receptor tyrosine kinase)
- LAMB1 (laminin subunit beta 1)
- LAMC2 (laminin subunit gamma 2)
- SOS1 (SOS Ras/Rac guanine nucleotide exchange factor 1)
- LAMA4 (laminin subunit alpha 4)
- ITGA2 (integrin subunit alpha 2)
- LAMC3 (laminin subunit gamma 3)
- LAMA5 (laminin subunit alpha 5)
- RNMT (RNA guanine-7 methyltransferase)
- ITGB1 (integrin subunit beta 1)
- ITGA3 (integrin subunit alpha 3)
- LAMC1 (laminin subunit gamma 1)
- LMNB2 (lamin B2)
- LAMB3 (laminin subunit beta 3)
- PTK2 (protein tyrosine kinase 2)
- LAMA2 (laminin subunit alpha 2)
- LAMA1 (laminin subunit alpha 1)
